Organism: Mus musculus
Source: Alliance of Genome Resources disease annotations
Evidence codes: IEA electronic annotation

Associated genes (1):
- Ptf1a (pancreas specific transcription factor, 1a): implicated via orthology, IEA based on PTF1A (Hsa)

Disease: pancreatic agenesis 2
A pancreatic agenesis that has material basis in homozygous or compound heterozygous mutation in a distal enhancer of the PTF1A gene on chromosome 10p12.
Identifier: DOID:0060988
Synonyms: PAGEN2; PANCREATIC HYPOPLASIA, CONGENITAL 2
Parent terms: is a autosomal recessive disease; is a pancreatic agenesis
